GO term: positive regulation of lipophagy
Species: Rattus norvegicus
Database: Gene Ontology annotations
Description: Any process that activates or increases the frequency, rate or extent of lipophagy.
Identifier: GO:1904504
Synonyms: up regulation of lipophagy; up-regulation of lipophagy; upregulation of lipophagy
Parent terms: is a positive regulation of macroautophagy; is a regulation of lipophagy
Regulates: positively regulates lipophagy
Aspect: biological process
Evidence codes: ISO sequence orthology; ISS sequence or structural similarity

Genes annotated directly (5):
- Sesn2 (sestrin 2): acts upstream of or within, ISO
- Adrb2 (adrenoceptor beta 2): involved in, ISS; ISO
- Sptlc2 (serine palmitoyltransferase, long chain base subunit 2): acts upstream of or within, ISO
- Htt (huntingtin): involved in, ISO
- Sptlc1 (serine palmitoyltransferase, long chain base subunit 1): acts upstream of or within, ISO
